Organism: Xenopus tropicalis
Source: Gene Ontology annotations
Aspect: biological process
Evidence codes: ISS sequence or structural similarity

Genes annotated directly (1):
- slc5a8 (solute carrier family 5 member 8, gene 1): acts upstream of or within, ISS

Further genes annotated to more specific terms (2):
slc16a1, slc16a7

GO term: lactate transport
The directed movement of lactate into, out of or within a cell, or between cells, by means of some agent such as a transporter or pore. Lactate is 2-hydroxypropanoate, CH3-CHOH-COOH; L(+)-lactate is formed by anaerobic glycolysis in animal tissues, and DL-lactate is found in sour milk, molasses and certain fruit juices.
Identifier: GO:0015727
Parent terms: is a monocarboxylic acid transport; is a organic hydroxy compound transport
Child terms with annotated genes: lactate transmembrane transport (2)
